neurotransmitter transmembrane transporter activity
Xenopus tropicalis, Gene Ontology annotations

Enables the directed movement of a neurotransmitter into, out of or within a cell, or between cells. Neurotransmitters are any chemical substance that is capable of transmitting (or inhibiting the transmission of) a nerve impulse from a neuron to another cell.

Identifier: GO:0005326
Parent terms: is a transmembrane transporter activity
Child terms with annotated genes: acetylcholine transmembrane transporter activity (1)
Aspect: molecular function
Evidence codes: IBA biological aspect of ancestor

Genes annotated directly (3):
- slc17a6 (solute carrier family 17 member 6): enables, IBA
- slc17a7 (solute carrier family 17 (vesicular glutamate transporter), member 7): enables, IBA
- slc17a8 (solute carrier family 17 (vesicular glutamate transporter), member 8): enables, IBA

Further genes annotated to more specific terms (1):
slc18a3
